Organism: Homo sapiens
Source: Gene Ontology annotations
Aspect: biological process
Evidence codes: IBA biological aspect of ancestor; IDA direct assay; IEA electronic annotation; IMP mutant phenotype; ISS sequence or structural similarity; NAS non-traceable author statement; TAS traceable author statement

Genes annotated directly (14):
- ABCG1 (ATP binding cassette subfamily G member 1): involved in, IEA; ISS PMID:16556852
- AGT (angiotensinogen): involved in, NAS PMID:17069818
- AGTR1 (angiotensin II receptor type 1): involved in, NAS (causally upstream of positive regulation of macrophage derived foam cell differentiation) PMID:17069818
- APOA2 (apolipoprotein A2): involved in, IDA PMID:8106353
- APOB (apolipoprotein B): involved in, IMP PMID:15797858
- APOE (apolipoprotein E): involved in, IEA
- CETP (cholesteryl ester transfer protein): involved in, IDA PMID:2833496; IBA
- LIPC (lipase C, hepatic type): involved in, IMP PMID:3244012
- MPO (myeloperoxidase): involved in, IDA (part of positive regulation of cholesterol import) PMID:10772654
- PLA2G10 (phospholipase A2 group X): involved in, IDA PMID:12021277
- PLA2G2A (phospholipase A2 group IIA): involved in, IDA (causally upstream of positive regulation of macrophage derived foam cell differentiation) PMID:17069818; TAS (part of positive regulation of cholesterol import) PMID:18827909
- PLA2G3 (phospholipase A2 group III): involved in, IDA PMID:18801741
- PLA2G5 (phospholipase A2 group V): involved in, ISS
- PLA2G7 (phospholipase A2 group VII): involved in, IDA (part of positive regulation of lipid transport) PMID:8624782

GO term: low-density lipoprotein particle remodeling
The acquisition, loss or modification of a protein or lipid within a low-density lipoprotein particle, including the hydrolysis of triglyceride by hepatic lipase, with the subsequent loss of free fatty acid, and the transfer of cholesterol esters from LDL to a triglyceride-rich lipoprotein particle by cholesteryl ester transfer protein (CETP), with the simultaneous transfer of triglyceride to LDL.
Identifier: GO:0034374
Synonyms: LDL remodeling; LDL remodelling; low-density lipoprotein particle remodelling
Parent terms: is a plasma lipoprotein particle remodeling
